Set: hypolemmal cisterna
Species: Homo sapiens
Database: Harmonizome dataset COMPARTMENTS Text-mining Protein Localization Evidence Scores
Description: Specialized part of the smooth endoplasmic reticulum that closely underlies the plasma membrane, usually within 60 nm or closer. (Gene Ontology, GO_1990039)
Set type: cellular component
Association: protein-cellular component associations from automated text-mining of biomedical literature
Measurement: association by text-mining

Genes (20):
- JPH3 (junctophilin 3)
- MARCHF7 (membrane associated ring-CH-type finger 7)
- CAMK4 (calcium/calmodulin dependent protein kinase IV)
- TMBIM4 (transmembrane BAX inhibitor motif containing 4)
- ADRA2A (adrenoceptor alpha 2A)
- CSN3 (casein kappa)
- RYR1 (ryanodine receptor 1)
- GJB1 (gap junction protein beta 1)
- SDF4 (stromal cell derived factor 4)
- GJB2 (gap junction protein beta 2)
- CALM3 (calmodulin 3)
- CALM2 (calmodulin 2)
- CALM1 (calmodulin 1)
- RYR2 (ryanodine receptor 2)
- G6PC1 (glucose-6-phosphatase catalytic subunit 1)
- DNAH8 (dynein axonemal heavy chain 8)
- TH (tyrosine hydroxylase)
- CALB2 (calbindin 2)
- ACHE (acetylcholinesterase (Yt blood group))
- CALB1 (calbindin 1)
